Gene set: REACTOME_AMPK_INDUCED_ERAD_AND_LYSOSOME_MEDIATED_DEGRADATION_OF_PD_L1_CD274
Species: Homo sapiens
Database: MSigDB 2026.2.Hs, Reactome pathways
Description: AMPK-induced ERAD and lysosome mediated degradation of PD-L1(CD274)
Exact source: R-HSA-9931269

Members (55):
- ERLIN1 (ER lipid raft associated 1)
- PSMD11 (proteasome 26S subunit, non-ATPase 11)
- ERLIN2 (ER lipid raft associated 2)
- PSMB1 (proteasome 20S subunit beta 1)
- RNF5 (ring finger protein 5)
- DERL2 (derlin 2)
- PSMA2 (proteasome 20S subunit alpha 2)
- DERL3 (derlin 3)
- PSMD3 (proteasome 26S subunit, non-ATPase 3)
- ADRM1 (ADRM1 26S proteasome ubiquitin receptor)
- PSMD14 (proteasome 26S subunit, non-ATPase 14)
- SEM1 (SEM1 26S proteasome subunit)
- SEL1L (SEL1L adaptor subunit of SYVN1 ubiquitin ligase)
- PSMD13 (proteasome 26S subunit, non-ATPase 13)
- PSMC4 (proteasome 26S subunit, ATPase 4)
- PSMD12 (proteasome 26S subunit, non-ATPase 12)
- PSMD6 (proteasome 26S subunit, non-ATPase 6)
- PSMC2 (proteasome 26S subunit, ATPase 2)
- PSMB3 (proteasome 20S subunit beta 3)
- ERLEC1 (endoplasmic reticulum lectin 1)
- PSMC5 (proteasome 26S subunit, ATPase 5)
- PSMC3 (proteasome 26S subunit, ATPase 3)
- PSMC6 (proteasome 26S subunit, ATPase 6)
- PRKAG2 (protein kinase AMP-activated non-catalytic subunit gamma 2)
- PRKAG1 (protein kinase AMP-activated non-catalytic subunit gamma 1)
- VCP (valosin containing protein)
- PSMD1 (proteasome 26S subunit, non-ATPase 1)
- PSMC1 (proteasome 26S subunit, ATPase 1)
- PSMD7 (proteasome 26S subunit, non-ATPase 7)
- DERL1 (derlin 1)
- PRKAA1 (protein kinase AMP-activated catalytic subunit alpha 1)
- PSMB4 (proteasome 20S subunit beta 4)
- UBA52 (ubiquitin A-52 residue ribosomal protein fusion product 1)
- PSMA6 (proteasome 20S subunit alpha 6)
- PSMB7 (proteasome 20S subunit beta 7)
- PSMB5 (proteasome 20S subunit beta 5)
- OS9 (OS9 endoplasmic reticulum lectin)
- PSMA4 (proteasome 20S subunit alpha 4)
- PSMB6 (proteasome 20S subunit beta 6)
- RNF185 (ring finger protein 185)
- UBB (ubiquitin B)
- CD274 (CD274 molecule)
- PRKAG3 (protein kinase AMP-activated non-catalytic subunit gamma 3)
- PSMB2 (proteasome 20S subunit beta 2)
- PSMD8 (proteasome 26S subunit, non-ATPase 8)
- PSMA7 (proteasome 20S subunit alpha 7)
- PRKAB1 (protein kinase AMP-activated non-catalytic subunit beta 1)
- RPS27A (ribosomal protein S27a)
- UBC (ubiquitin C)
- PSMA3 (proteasome 20S subunit alpha 3)
- PSMA1 (proteasome 20S subunit alpha 1)
- PRKAB2 (protein kinase AMP-activated non-catalytic subunit beta 2)
- PSMA5 (proteasome 20S subunit alpha 5)
- PRKAA2 (protein kinase AMP-activated catalytic subunit alpha 2)
- PSMD2 (proteasome 26S subunit ubiquitin receptor, non-ATPase 2)
